negative regulation of protein localization to cilium
Rattus norvegicus, Gene Ontology annotations

Any process that stops, prevents or reduces the frequency, rate or extent of protein localization to cilium.

Identifier: GO:1903565
Synonyms: down regulation of protein localization to cilium; down-regulation of protein localization to cilium; downregulation of protein localization to cilium
Parent terms: is a regulation of protein localization to cilium; is a negative regulation of protein localization
Regulates: negatively regulates protein localization to cilium
Child terms with annotated genes: negative regulation of protein localization to ciliary membrane (4)
Aspect: biological process
Evidence codes: IBA biological aspect of ancestor; IEA electronic annotation; ISO sequence orthology; ISS sequence or structural similarity

Genes annotated directly (3):
- Gdi2 (GDP dissociation inhibitor 2): involved in, ISS; IEA; ISO
- Inpp5e (inositol polyphosphate-5-phosphatase E): acts upstream of or within, ISO
- Lztfl1 (leucine zipper transcription factor-like 1): involved in, IBA; IEA; ISO

Further genes annotated to more specific terms (3):
- Arrb1 (arrestin, beta 1)
- Grk2 (G protein-coupled receptor kinase 2)
- Ift27 (intraflagellar transport 27)
